# nurse cell (part 1 of 2)

Organism: Drosophila melanogaster
Source: Alliance of Genome Resources curated wild-type expression

One of a group of 15 germ cells that lie anterior to the oocyte within the egg chamber. Their cytoplasm is contiguous with the oocyte via ring canals.

Genes expressed here (392):
- 14-3-3zeta: (oogenesis, immunohistochemistry) PMID:8938125; (oogenesis, RNA in situ) PMID:8938125; 2 more
- Acf: (oogenesis, RNA in situ) PMID:26851213; (adult stage, RNA in situ) PMID:26851213
- Ada3: (adult stage, RNA in situ) PMID:17967867
- Adh: (oogenesis, protein expression) PMID:1617695; (oogenesis, transcript expression) PMID:1756967; 2 more
- AGO3: (oogenesis, immunohistochemistry) PMID:21447556
- Akr1B: (adult stage, in situ reporter); (oogenesis, in situ reporter)
- Akt: (oogenesis, northern) PMID:7876156; (adult stage, northern) PMID:7876156
- alpha4GT1: (oogenesis stage S13A, immunohistochemistry) PMID:19252929; (oogenesis stage S10, immunohistochemistry) PMID:19252929; 29 more
- alphaTub67C: (oogenesis stage S10B, northern) PMID:2492961; (oogenesis stage S2, northern) PMID:2492961; 10 more
- amos: (oogenesis, RNA in situ) PMID:10707973; (adult stage, RNA in situ) PMID:10707973
- anon-56Cc: (adult stage, northern) PMID:9420336; (oogenesis, northern) PMID:9420336
- aop: (oogenesis, immunohistochemistry) PMID:10079364
- Aos1: (oogenesis stage S2, RNA in situ) PMID:18755298; (oogenesis stage S8, RNA in situ) PMID:18755298; 8 more
- Apoltp: (oogenesis stage S10, immunohistochemistry) PMID:26121667; (oogenesis stage S8, immunohistochemistry) PMID:26121667; 1 more
- apt: (adult stage, immunohistochemistry) PMID:10021333; (adult stage, RNA in situ) PMID:10021333; 3 more
- ari-1: (oogenesis, northern) PMID:10880484; (adult stage, northern) PMID:10880484
- arm: (oogenesis, immunohistochemistry) PMID:8269848; (adult stage, immunohistochemistry) PMID:8269848
- Art4 (Arginine methyltransferase 4): (adult stage, immunohistochemistry) PMID:14705965; (oogenesis, immunohistochemistry) PMID:14705965
- ash1: (oogenesis, northern) PMID:7982557; (adult stage, northern) PMID:7982557
- Asph (Aspartyl beta-hydroxylase): (adult stage, in situ reporter); (oogenesis, in situ reporter)
- asun: (oogenesis stage S10, northern) PMID:9799434; (oogenesis stage S9, northern) PMID:9799434; 1 more
- Asx: (oogenesis, northern) PMID:9477319; (adult stage, northern) PMID:9477319
- atl: (oogenesis stage S5, immunohistochemistry) PMID:17030474; (oogenesis stage S6, immunohistochemistry) PMID:17030474
- Atpalpha: (oogenesis, in situ reporter) PMID:15857915
- aub: (oogenesis stage S13B, in situ reporter) PMID:9927466; (oogenesis stage S9, in situ reporter) PMID:9927466; 39 more
- aurB: (adult stage, northern) PMID:10231582; (oogenesis stage S9, northern) PMID:10231582; 17 more
- az2: (oogenesis stage S6, RNA in situ) PMID:9601993; (oogenesis stage S4, RNA in situ) PMID:9601993; 10 more
- babo: (adult stage, RNA in situ) PMID:8289834; (oogenesis stage S10, RNA in situ) PMID:8289834; 1 more
- bai: (oogenesis stage S8, RNA in situ) PMID:17131401; (adult stage, RNA in situ) PMID:17131401; 3 more
- Baldspot: (oogenesis stage S14, RNA in situ) PMID:17666430; (oogenesis stage S12C, RNA in situ) PMID:17666430; 10 more
- bam: (oogenesis stage S10, transcript expression) PMID:2279698; (adult stage, transcript expression) PMID:2279698
- bcd: (adult stage, transcript expression) PMID:1684934; (oogenesis, transcript expression) PMID:1684934; 2 more
- bic: (oogenesis stage S10, northern) PMID:10631177; (oogenesis stage S3, northern) PMID:10631177; 7 more
- BicC: (oogenesis stage S13A, protein expression) PMID:9671494; (oogenesis stage S12A, northern) PMID:7538070; 24 more
- BicD: (oogenesis stage S13B, northern) PMID:2576013; (oogenesis stage S13, northern) PMID:2576013; 17 more
- BigH1: (adult stage, immunohistochemistry) PMID:24055651
- blot: (adult stage, RNA in situ) PMID:10433833; (oogenesis stage S10B, RNA in situ) PMID:10433833; 4 more
- blw: (oogenesis stage S4, immunohistochemistry) PMID:26824655; (oogenesis stage S3, immunohistochemistry) PMID:26824655; 6 more
- bru1: (adult stage, RNA in situ) PMID:9334316; (adult stage, immunohistochemistry) PMID:9334316; 2 more
- Btk: (adult stage, northern) PMID:3110602; (oogenesis, northern) PMID:3110602; 2 more
- btz (barentsz): (oogenesis stage S5, immunohistochemistry) PMID:11481346; (oogenesis stage S6, immunohistochemistry) PMID:11481346; 5 more
- bves: (oogenesis stage S8, RNA in situ) PMID:17183463; (oogenesis stage S12C, RNA in situ) PMID:17183463; 13 more
- Bx42: (adult stage, immunohistochemistry) PMID:2495915; (oogenesis, immunohistochemistry) PMID:2495915
- C1GalTA: (adult stage, RNA in situ) PMID:18985719
- cad: (oogenesis, RNA in situ) PMID:16453641; (oogenesis stage S9, RNA in situ) PMID:2433048; 9 more
- Cap-H2: (oogenesis stage S9, immunohistochemistry); (oogenesis stage S7, immunohistochemistry); 3 more
- capu: (oogenesis stage S12B, northern) PMID:7590229; (oogenesis stage S10, northern) PMID:7590229; 16 more
- CASK: (oogenesis, northern) PMID:8617233; (adult stage, northern) PMID:8617233
- Cbl: (oogenesis, RNA in situ) PMID:16844358
- Cdc42: (adult stage, immunohistochemistry) PMID:23250210; (oogenesis, immunohistochemistry) PMID:23250210
- CG10527: (adult stage, immunohistochemistry) PMID:20833126
- CG1631: (adult stage, in situ reporter) PMID:12324946; (oogenesis, in situ reporter) PMID:12324946
- CG1640: (oogenesis, in situ reporter); (adult stage, in situ reporter)
- CG18558: (adult stage, RNA in situ) PMID:18985719
- CG2975: (adult stage, RNA in situ) PMID:18985719
- CG31109: (oogenesis stage S14A, RNA in situ) PMID:17569752; (oogenesis stage S9, RNA in situ) PMID:17569752; 13 more
- CG6712: (oogenesis stage S10, northern) PMID:10906465; (adult stage, northern) PMID:10906465
- CG6927: (oogenesis, RNA in situ) PMID:27172217; (oogenesis, in situ reporter) PMID:27172217
- cher: (adult stage, immunohistochemistry) PMID:12885568
- chic: (adult stage, western) PMID:7600952; (oogenesis, western) PMID:7600952
- chif: (oogenesis, northern) PMID:10477296; (adult stage, northern) PMID:10477296
- CHOp24: (oogenesis stage S8, RNA in situ) PMID:17131401; (oogenesis stage S10, RNA in situ) PMID:17131401; 3 more
- cic: (oogenesis stage S5, in situ reporter) PMID:35881788; (oogenesis stage S6, in situ reporter) PMID:35881788; 19 more
- ck: (oogenesis stage S10, immunohistochemistry) PMID:25236597; (oogenesis stage S10A, RNA in situ) PMID:19270738; 17 more
- Clic: (oogenesis, in situ reporter); (adult stage, in situ reporter)
- clu: (oogenesis, in situ reporter); (adult stage, in situ reporter)
- cni: (adult stage, RNA in situ) PMID:7540118; (oogenesis stage S10, RNA in situ) PMID:7540118
- coil: (oogenesis, immunohistochemistry) PMID:19158395
- cta: (adult stage, transcript expression) PMID:1899050; (oogenesis, transcript expression) PMID:1899050
- CtBP: (oogenesis, RNA in situ) PMID:9524128
- ctp: (oogenesis, northern) PMID:8628263; (adult stage, northern) PMID:8628263
- Cul1 (Cullin 1): (oogenesis stage S8, immunohistochemistry) PMID:10952875; (oogenesis stage S1, immunohistochemistry) PMID:10952875; 20 more
- cup: (oogenesis, immunohistochemistry) PMID:19101615; (oogenesis, immunohistochemistry) PMID:9118812; 1 more
- CycA (Cyclin A): (oogenesis stage S9, northern) PMID:1451670; (oogenesis stage S10, northern) PMID:1451670; 1 more
- CycB: (oogenesis stage S10, RNA in situ) PMID:1451670; (oogenesis stage S9, RNA in situ) PMID:1451670; 1 more
- CycE: (oogenesis, immunohistochemistry) PMID:8843202; (adult stage, immunohistochemistry) PMID:8843202
- CycJ: (adult stage, western) PMID:11071782
- cype: (adult stage, in situ reporter) PMID:11514451; (oogenesis stage S10, in situ reporter) PMID:11514451
- D: (oogenesis stage S6, RNA in situ) PMID:16894603
- da: (oogenesis stage S9, RNA in situ) PMID:8149916; (oogenesis stage S10, RNA in situ) PMID:8149916; 1 more
- Damm: (adult stage, RNA in situ) PMID:11337486; (oogenesis stage S10B, RNA in situ) PMID:11337486
- dany: (oogenesis stage S8, in situ reporter) PMID:27288507; (oogenesis stage S2, in situ reporter) PMID:27288507; 1 more
- dap: (adult stage, immunohistochemistry) PMID:11025208; (oogenesis, immunohistochemistry) PMID:11025208; 2 more
- dare: (oogenesis stage S13C, RNA in situ) PMID:10498693; (oogenesis stage S12A, RNA in situ) PMID:10498693; 17 more
- daw: (adult stage, RNA in situ) PMID:18820452
- dbe: (oogenesis stage S13D, RNA in situ) PMID:11359931; (oogenesis stage S12C, RNA in situ) PMID:11359931; 11 more
- Dbp73D: (oogenesis, northern) PMID:1620603; (adult stage, northern) PMID:1620603
- dco: (oogenesis stage S12A, immunohistochemistry) PMID:19223210; (oogenesis stage S2, immunohistochemistry) PMID:19223210; 21 more
- DCP1: (oogenesis, immunohistochemistry) PMID:18708044; (oogenesis stage S6, immunohistochemistry) PMID:16678775; 4 more
- DCP2: (oogenesis stage S6, immunohistochemistry) PMID:16678775; (oogenesis stage S9, immunohistochemistry) PMID:16678775; 9 more
- Debcl: (adult stage, northern) PMID:10684252; (oogenesis, northern) PMID:10684252
- Decay: (oogenesis, northern) PMID:10521468; (adult stage, northern) PMID:10521468
- Delta: (oogenesis, immunohistochemistry) PMID:8462854; (adult stage, immunohistochemistry) PMID:8462854
- Det: (oogenesis stage S13, RNA in situ) PMID:10764741; (oogenesis stage S12, RNA in situ) PMID:10764741; 6 more
- Dg: (oogenesis, immunohistochemistry) PMID:17215867
- Dgkepsilon: (oogenesis stage S13D, RNA in situ) PMID:11336805; (oogenesis stage S13B, RNA in situ) PMID:11336805; 11 more
- dhd: (oogenesis stage S10, northern) PMID:7516301; (adult stage, northern) PMID:7516301; 14 more
- Diap1: (oogenesis stage S11, immunohistochemistry) PMID:17464325; (oogenesis stage S1, immunohistochemistry) PMID:17464325; 11 more
- didum: (oogenesis stage S12, northern) PMID:9839940; (oogenesis stage S13A, northern) PMID:9839940; 11 more
- Dis3: (oogenesis stage S12A, RNA in situ) PMID:15704111; (oogenesis stage S9, RNA in situ) PMID:15704111; 20 more
- disco: (oogenesis stage S10, in situ reporter) PMID:2517254; (oogenesis stage S13A, in situ reporter) PMID:2517254; 11 more
- dl (dorsal): (adult stage, immunohistochemistry) PMID:2598265; (oogenesis stage S10B, immunohistochemistry) PMID:2598265; 5 more
- dlg1 (discs large 1): (adult stage, immunohistochemistry) PMID:1651169; (oogenesis, immunohistochemistry) PMID:1651169
- dom: (adult stage, immunohistochemistry) PMID:11262242
- dpa: (oogenesis, RNA in situ) PMID:7489728; (adult stage, RNA in situ) PMID:7489728
- Dredd: (oogenesis stage S12, RNA in situ) PMID:9740659; (oogenesis stage S12A, RNA in situ) PMID:9740659; 6 more
- Dref: (oogenesis, immunohistochemistry) PMID:23226617; (adult stage, immunohistochemistry) PMID:23226617
- Drice (Death related ICE-like caspase): (oogenesis stage S12, immunohistochemistry) PMID:12885559; (oogenesis stage S11, immunohistochemistry) PMID:12885559; 1 more
- Dsp1: (oogenesis stage S10, immunohistochemistry) PMID:9883584
- Dys: (oogenesis, immunohistochemistry) PMID:17215867; (oogenesis, RNA in situ) PMID:17215867
- e(r): (oogenesis, RNA in situ) PMID:18820471
- Eb1: (oogenesis stage S6, immunohistochemistry) PMID:22561189; (oogenesis stage S7, immunohistochemistry) PMID:22561189; 3 more
- eca: (adult stage, RNA in situ) PMID:17131401; (oogenesis stage S10, RNA in situ) PMID:17131401; 3 more
- ecd: (oogenesis stage S10, immunohistochemistry) PMID:15128659; (oogenesis stage S10, RNA in situ) PMID:15128659; 2 more
- EcR: (adult stage, western) PMID:10757764; (oogenesis, western) PMID:10757764
- EDTP (Egg-derived tyrosine phosphatase): (oogenesis stage S7, RNA in situ) PMID:16428301; (oogenesis stage S8, RNA in situ) PMID:16428301; 4 more
- Egfr: (oogenesis, northern) PMID:2443332
- egg: (oogenesis, immunohistochemistry) PMID:17164421
- egh: (oogenesis stage S10, northern) PMID:9012507; (adult stage, northern) PMID:9012507
- egl: (oogenesis stage S4, immunohistochemistry) PMID:27017624; (oogenesis stage S5, immunohistochemistry) PMID:27017624; 5 more
- Eip75B: (oogenesis stage S8, transcript expression) PMID:16211082; (oogenesis stage S4, transcript expression) PMID:16211082; 5 more
- Eip78C: (adult stage, in situ reporter) PMID:25624267; (oogenesis stage S7, in situ reporter) PMID:25624267; 9 more
- emc: (oogenesis stage S10, immunohistochemistry) PMID:16026970; (oogenesis stage S11, immunohistochemistry) PMID:16026970; 1 more
- EndoB: (oogenesis, RNA in situ) PMID:24401369; (adult stage, immunohistochemistry) PMID:24401369; 2 more
- EndoGI: (oogenesis, immunohistochemistry) PMID:19129189
- exu: (adult stage, RNA in situ) PMID:1752438; (adult stage, protein expression) PMID:1752438; 4 more
- faf: (oogenesis, transcript expression) PMID:1295747; (oogenesis, immunohistochemistry) PMID:1295747; 2 more
- fax: (oogenesis, in situ reporter) PMID:25294943
- Fcp1: (oogenesis stage S10, in situ reporter) PMID:22903034; (adult stage, in situ reporter) PMID:22903034
- Fkbp12 (FK506-binding protein 12kD): (oogenesis stage S8, immunohistochemistry) PMID:20448642
- fl(2)d (female lethal d): (oogenesis, immunohistochemistry) PMID:15778853
- Fmr1: (oogenesis stage S6, immunohistochemistry) PMID:25908854; (oogenesis stage S3, immunohistochemistry) PMID:25908854; 3 more
- Fs: (oogenesis, RNA in situ) PMID:19241394
- fs(1)Ya: (adult stage, western) PMID:10364432; (oogenesis, RNA in situ) PMID:2710101; 2 more
- Fs(2)Ket (Female sterile (2) Ketel): (oogenesis stage S9, immunohistochemistry) PMID:11102382; (oogenesis stage S10, RNA in situ) PMID:11102382; 3 more
- Fuca: (oogenesis stage S5, RNA in situ) PMID:18556148; (oogenesis stage S8, RNA in situ) PMID:18556148; 8 more
- Fur1: (adult stage, RNA in situ) PMID:1545235; (oogenesis, RNA in situ) PMID:1545235
- fus: (oogenesis, RNA in situ) PMID:11133153; (adult stage, RNA in situ) PMID:11133153
- G9a: (oogenesis stage S10, RNA in situ) PMID:20002223; (adult stage, RNA in situ) PMID:20002223
- Galphaf: (oogenesis, RNA in situ) PMID:7683429; (adult stage, RNA in situ) PMID:7683429
- Galphai: (oogenesis, RNA in situ) PMID:1782864; (adult stage, RNA in situ) PMID:1782864
- Galphao: (adult stage, RNA in situ) PMID:1782864; (oogenesis, RNA in situ) PMID:1782864
- gcl: (oogenesis stage S9, northern) PMID:1380406; (oogenesis, immunohistochemistry) PMID:19393317; 3 more
- gd: (adult stage, northern) PMID:9618496; (oogenesis, northern) PMID:9618496
- gdl: (adult stage, northern) PMID:2497054
- Ge-1 (Ge-1): (oogenesis stage S6, immunohistochemistry) PMID:32007453; (oogenesis, immunohistochemistry) PMID:21655181
- Gem2: (oogenesis, immunohistochemistry) PMID:20452345
- Gem3: (oogenesis, immunohistochemistry) PMID:20452345
- Ggamma1: (adult stage, northern) PMID:7958961; (oogenesis, northern) PMID:7958961
- GM130: (adult stage, immunohistochemistry) PMID:23369713; (oogenesis stage S7, immunohistochemistry) PMID:23369713; 1 more
- Gprk2: (adult stage, immunohistochemistry) PMID:9217001; (oogenesis, immunohistochemistry) PMID:9217001
- grau: (adult stage, in situ reporter) PMID:10683177; (oogenesis, in situ reporter) PMID:10683177
- grh: (oogenesis stage S6, RNA in situ) PMID:8543160
- grk: (oogenesis stage S6, transcript expression) PMID:7691414; (oogenesis stage S3, transcript expression) PMID:7691414; 6 more
- gus: (adult stage, immunohistochemistry) PMID:12479811
- Gyc32E: (oogenesis stage S10, northern) PMID:8104831; (adult stage, northern) PMID:8104831
- H: (adult stage, RNA in situ) PMID:1516831; (oogenesis, RNA in situ) PMID:1516831
- hb: (oogenesis stage S11, RNA in situ) PMID:8200478; (oogenesis stage S10B, RNA in situ) PMID:8200478; 6 more
- HDAC1: (oogenesis, immunohistochemistry) PMID:10485845
- Hel25E (Helicase at 25E): (oogenesis, immunohistochemistry) PMID:9215899; (adult stage, immunohistochemistry) PMID:9215899
- Hira: (adult stage, northern) PMID:9611274; (oogenesis, northern) PMID:9611274
- His2Av: (oogenesis stage S3, immunohistochemistry) PMID:22024169; (oogenesis stage S2, immunohistochemistry) PMID:22024169; 1 more
- HmgD: (oogenesis stage S12A, RNA in situ) PMID:8018733; (oogenesis stage S4, RNA in situ) PMID:8018733; 22 more
- Hrb98DE: (adult stage, in situ reporter); (oogenesis, in situ reporter); 1 more
- Hsepi: (oogenesis stage S10, RNA in situ) PMID:24133213; (adult stage, RNA in situ) PMID:24133213
- Hsp26: (adult stage, in situ reporter) PMID:3086088; (oogenesis stage S10, in situ reporter) PMID:3086088
- Hsp60C: (oogenesis stage S6, RNA in situ) PMID:18386820; (oogenesis stage S13A, immunohistochemistry) PMID:18386820; 15 more
- Hsp83: (oogenesis, immunohistochemistry) PMID:19101615
- hts: (oogenesis stage S12C, RNA in situ) PMID:1340461; (oogenesis stage S13D, transcript expression) PMID:1340461; 38 more
- I-2: (oogenesis, immunohistochemistry) PMID:18689877
- Idgf1: (adult stage, RNA in situ) PMID:9847235; (oogenesis, RNA in situ) PMID:9847235
- Idgf2: (oogenesis, RNA in situ) PMID:9847235; (adult stage, RNA in situ) PMID:9847235
- Idgf3: (adult stage, RNA in situ) PMID:9847235; (oogenesis, RNA in situ) PMID:9847235
- Idgf4: (oogenesis, transcript expression) PMID:9847235; (adult stage, transcript expression) PMID:9847235
- Imp: (oogenesis, immunohistochemistry) PMID:17030623; (oogenesis stage S3, immunohistochemistry) PMID:16476777; 3 more
- Inx2: (adult stage, immunohistochemistry) PMID:27412523; (oogenesis, immunohistochemistry) PMID:27412523
- Inx3: (adult stage, immunohistochemistry) PMID:27412523; (oogenesis, immunohistochemistry) PMID:27412523
- Irk3: (oogenesis, RNA in situ) PMID:16169954
- Jabba: (adult stage, immunohistochemistry) PMID:23084995
- janA: (oogenesis stage S3, in situ reporter) PMID:7700229; (oogenesis stage S1, in situ reporter) PMID:7700229; 6 more
- Jupiter: (oogenesis, in situ reporter); (adult stage, in situ reporter)
- jvl: (oogenesis stage S5, immunohistochemistry) PMID:21989913
- Kap3: (adult stage, RNA in situ) PMID:12381871; (oogenesis, RNA in situ) PMID:12381871; 1 more
- kat80: (oogenesis stage S13, RNA in situ) PMID:23545328; (oogenesis stage S10B, RNA in situ) PMID:23545328; 9 more
- kay: (oogenesis stage S7, RNA in situ) PMID:12701108; (oogenesis stage S6, RNA in situ) PMID:12701108; 5 more
- KCNQ: (adult stage, RNA in situ) PMID:16267222; (oogenesis, RNA in situ) PMID:16267222
- kek1: (adult stage, in situ reporter) PMID:8812109; (oogenesis, in situ reporter) PMID:8812109
- Khc: (adult stage, protein expression) PMID:7922338; (oogenesis stage S5, immunohistochemistry) PMID:22561189; 5 more
- Klp68D: (oogenesis, RNA in situ) PMID:12381871; (adult stage, RNA in situ) PMID:12381871
- krz: (adult stage, northern) PMID:10880488; (oogenesis, northern) PMID:10880488
- kug: (oogenesis stage S9, RNA in situ) PMID:18817893; (oogenesis stage S8, RNA in situ) PMID:18817893
- La: (oogenesis, northern) PMID:8035794; (adult stage, northern) PMID:8035794
- LamC: (oogenesis, in situ reporter); (adult stage, in situ reporter)
- lark: (oogenesis, immunohistochemistry) PMID:10570470; (adult stage, immunohistochemistry) PMID:10570470
- larp: (adult stage, in situ reporter); (oogenesis, in situ reporter)
- Lasp: (oogenesis, immunohistochemistry) PMID:19036801
- lic: (oogenesis stage S12B, RNA in situ) PMID:10364162; (oogenesis stage S13D, RNA in situ) PMID:10364162; 16 more
- lin-52: (oogenesis, RNA in situ) PMID:22178095

Identifier: FBbt:00004878
Synonyms: trophocyte
Parent terms: is a female germline cell; part of egg chamber
Child terms with annotated genes: nurse cell spectrosome (1); nurse cell fusome (1)
